Organism: Homo sapiens
Source: Harmonizome dataset HPO Gene-Disease Associations
Set type: phenotype
Association: gene-phenotype associations by mapping disease genes to disease phenotypes
Measurement: association by data aggregation

Genes (20):
B9D1 B9D2 CC2D2A CEP290 IFT122 LRP5 MKS1 NPHP3 OFD1 PKD1 PKHD1 PRKCSH RPGRIP1 RPGRIP1L SEC63 TCTN2 TMEM216 TMEM231 TMEM67 WDPCP

Set: cystic liver disease
Link: http://compbio.charite.de/hpoweb/showterm?id=HP:0006706
